Disease: T-cell non-Hodgkin lymphoma
Species: Homo sapiens
Database: Rat Genome Database disease ontology annotations
Description: A non-Hodgkin lymphoma of T-cell lineage.
Identifier: DOID:0081312
Synonyms: T-Cell Lymphoma; T-Cell Lymphomas
Parent terms: is a non-Hodgkin lymphoma
Child terms with annotated genes: mature T-cell and NK-cell lymphoma (70); anaplastic large cell lymphoma (9); peripheral T-cell lymphoma (61); nasal type extranodal NK/T-cell lymphoma (9); T-cell acute lymphoblastic leukemia (91); Enteropathy-Associated T-Cell Lymphoma (2); T-Cell Lymphoma 1A (1); acute biphenotypic leukemia (2)
Evidence codes: EXP inferred from experiment; IAGP association of genotype and phenotype; IEP expression pattern; IMP mutant phenotype; ISO sequence orthology

Genes annotated directly (31):
- AICDA (activation induced cytidine deaminase): ISO PMID:20357822
- AKT1 (AKT serine/threonine kinase 1): EXP from CTD PMID:25658812
- ARID1A (AT-rich interaction domain 1A): EXP from CTD PMID:26192917
- ASXL3 (ASXL transcriptional regulator 3): EXP from CTD PMID:26192917
- BCL6 (BCL6 transcription repressor): EXP from CTD PMID:15375218
- CBX7 (chromobox 7): ISO PMID:17374722
- CDKN1A (cyclin dependent kinase inhibitor 1A): IEP PMID:20369488; ISO PMID:16462758
- CHAMP1 (chromosome alignment maintaining phosphoprotein 1): IAGP from ClinVar PMID:23020937
- DDX3X (DEAD-box helicase 3 X-linked): EXP from CTD PMID:26192917
- EGR1 (early growth response 1): ISO PMID:17420284
- EP300 (EP300 lysine acetyltransferase): EXP from CTD PMID:26192917
- FGFR1 (fibroblast growth factor receptor 1): IMP PMID:19506298
- HRAS (HRas proto-oncogene, GTPase): EXP from CTD PMID:29438700
- IER3 (immediate early response 3): IMP PMID:14534530
- IL13 (interleukin 13): ISO PMID:19951958
- IL13RA2 (interleukin 13 receptor subunit alpha 2): treatment, ISO PMID:19951958
- IL17D (interleukin 17D): severity, ISO PMID:31244826
- JAK3 (Janus kinase 3): treatment, IMP PMID:24153015
- KDM1A (lysine demethylase 1A): EXP from CTD PMID:29438700
- KDM2B (lysine demethylase 2B): ISO PMID:18250326
- KDM4C (lysine demethylase 4C): EXP from CTD PMID:29438700
- KMT2D (lysine methyltransferase 2D): EXP from CTD PMID:26192917
- MGA (MAX dimerization protein MGA): EXP from CTD PMID:26192917
- PLAA (phospholipase A2 activating protein): IAGP from ClinVar PMID:16199547
- PPARG (peroxisome proliferator activated receptor gamma): EXP from CTD PMID:17255338
- RHOA (ras homolog family member A): EXP from CTD PMID:24584070
- RUNX1 (RUNX family transcription factor 1): disease progression, ISO PMID:12499254
- STAT3 (signal transducer and activator of transcription 3): EXP from CTD PMID:26192917; IAGP from ClinVar PMID:24797340
- STAT5B (signal transducer and activator of transcription 5B): EXP from CTD PMID:26192917
- TMEM260 (transmembrane protein 260): disease progression, IAGP PMID:24831772
- TP53 (tumor protein p53): EXP from CTD PMID:26192917; IEP PMID:20369488; ISO from CTD PMID:29438700

Further genes annotated to more specific terms (141):
TNFAIP3, LYL1, NFKB2, PRKCQ, ALK, RPS6KA1, CLU, SMARCA4, MAPK1, CDKN1B, TERT, IL10, NPM1, BCL10, IRF4, CARD11, TP73, MYCN, ZEB2, CNTN2, CDKN2B, CCL26, TAL1, CTLA4, BRD9,
B2M, CD163, DNMT3A, PRDM1, CTCF, NECTIN2, NUP98, PDGFRA, FBXW7, TNFRSF1B, BCL2, STAT1, SETD2, MTOR, IL6, IFNA2, PTPN11, HSP90AA1, HNRNPA2B1, GPX3, JAK1, IL2, TWIST1, TAL2, CHD3,
CCND3, IL18, ABCG2, BMP6, PHF6, IFNG, BRAF, TNFSF8, IL5, IL2RG, ATM, VAV1, FOXP3, TCL1A, CXCR4, PRKCB, CCR4, PLCG1, AKR1C3, NRAS, ZFP36L2, RB1, MYB, IL7R, STAT4,
RPL10, NOTCH1, CCR6, CSNK2B, JUNB, GATA2, H19, TERF2, RPL5, KRAS, BCL11B, PRKG1, RELA, MCL1, TYK2, CD80, CNOT3, CREBBP, SOD2, HIF1A, PTEN, BIRC5, TNFRSF8, CD1D, RNF20,
CDKN2A, ABCB1, IDH2, SPI1, LMO1, FYN, IKZF2, ICOS, IL32, NBN, MIR22, CD274, CCR7, RPL11, CSNK2A1, HAVCR2, TGFB1, GPR183, KMT2C, EZH2, HMGA1, RC3H1, FAS, ZEB1, BAX,
CSNK1A1, DOT1L, IL4, LMO2, CD28, CCL20, IFNA1, CD58, TLX1, CD86, PTPN2, TET2, HLA-DQB1, GATA3, CD68, CFLAR
